vitamin D3 metabolic process
Danio rerio, Gene Ontology annotations

The chemical reactions and pathways involving vitamin D3, (3S,5Z,7E)-9,10-secocholesta-5,7,10(19)-trien-3-ol.

Identifier: GO:0070640
Synonyms: calciol metabolic process; cholecalciferol metabolic process; vitamin D3 metabolism
Parent terms: is a vitamin D metabolic process; is a secondary alcohol metabolic process
Aspect: biological process
Evidence codes: IMP mutant phenotype

Genes annotated directly (1):
- cyp2r1 (cytochrome P450 family 2 subfamily R member 1): acts upstream of or within, IMP PMID:28514663; IMP PMID:35474468
